Organism: Drosophila melanogaster
Source: FlyBase phenotype annotations (phenotypic class, or the anatomical structure affected)

Genes whose perturbation gives this phenotype (5):
- rn (rotund): rn<3> PMID:6801435; rn<Dipr> PMID:6801435
- ptc (patched): ptc<14> PMID:11369206; ptc<17> PMID:11369206; ptc<16> PMID:8306973; 10 more
- elA (elbow A): elA<1> PMID:9175495
- ap (apterous): ap<e>
- Prl (Proxless): Prl<1>

Phenotype: costal wing cell
Anterior/proximal wing cell (intervein) region bounded by wing vein L1 posteriorly, the costal vein anteriorly and the humeral crossvein proximally.
Identifier: FBbt:00004770
Parent terms: is a wing cell
